GO term: regulation of keratinocyte differentiation
Species: Canis lupus familiaris
Database: Gene Ontology annotations
Description: Any process that modulates the frequency, rate or extent of keratinocyte differentiation.
Identifier: GO:0045616
Parent terms: is a regulation of epidermal cell differentiation
Regulates: regulates keratinocyte differentiation
Child terms with annotated genes: negative regulation of keratinocyte differentiation (3); positive regulation of keratinocyte differentiation (13)
Aspect: biological process
Evidence codes: IEA electronic annotation

Genes annotated directly: involved in, IEA (8):
KRT84, ERRFI1, OVOL3, ZFP36, SGPP1, TNK2, ZFP36L1, OVOL2

Further genes annotated to more specific terms (16):
COPS3, CYP27B1, DSG1, DSP, EXTL3, MACROH2A1, MACROH2A2, MED1, NUMA1, PKP1, PRKCH, SHOC2, SRSF6, TRIM16, VDR, ZBED2
